# ABalaapap

Organism: Caenorhabditis elegans
Source: Alliance of Genome Resources curated wild-type expression

embryonic cell

Genes expressed here (3):
- egl-18 (Putative transcription factor egl-18): (Nematoda Life Stage, in situ reporter) PMID:11532911
- hlh-2 (Helix-loop-helix protein hlh-2): (Nematoda Life Stage, immunohistochemistry) PMID:9187144
- elt-6 (Transcription factor elt-6): (Nematoda Life Stage, in situ reporter) PMID:11532911

Identifier: WBbt:0006626
Parent terms: is a embryonic cell
